Organism: Candidozyma auris
Source: Gene Ontology annotations
Aspect: biological process
Evidence codes: IEA electronic annotation

Genes annotated directly (1):
- RAD51 (recombinase RAD51): acts upstream of or within, IEA

Further genes annotated to more specific terms (7):
B9J08_004791, B9J08_003740, B9J08_004568, B9J08_005310, B9J08_002929, B9J08_004166, B9J08_005515

GO term: mitotic recombination
The exchange, reciprocal or nonreciprocal, of genetic material between one DNA molecule and a homologous DNA region that occurs during mitotic cell cycles.
Identifier: GO:0006312
Parent terms: is a DNA recombination
Child terms with annotated genes: gene conversion at mating-type locus (7)
